Protein synthesis (hPRO synth)
Therapeutic Target Database, clinical trial target



Drugs by highest clinical status
Phase 2: Contezolid acefosamil (inhibitor); Contezolid (inhibitor); ARV-1801
Discontinued in Phase 2: Zilascorb (2H) (modulator)
